Organism: Homo sapiens
Source: Enrichr library Jensen TISSUES
Set type: genes or proteins expressed in a tissue or cell type
Resource: http://tissues.jensenlab.org/

Genes (11):
ABI3 CNTN1 DENND2B GPANK1 HBG1 MRPL58 PRSS57 SLC36A4 SPECC1 SUCO SYN3

Gene set: vp8
